Disease: primary autosomal recessive microcephaly 19
Species: Caenorhabditis elegans
Database: Alliance of Genome Resources disease annotations
Description: A primary autosomal recessive microcephaly that has material basis in homozygous or compound heterozygous mutation in the COPB2 gene on chromosome 3q23.
Identifier: DOID:0070281
Synonyms: MCPH19
Parent terms: is a autosomal recessive primary microcephaly
Evidence codes: IEA electronic annotation

Associated genes (2):
- copb-2 (putative coatomer subunit beta'): implicated via orthology, IEA based on COPB2 (Hsa)
- E03H4.8 (COPA/B second beta-propeller domain-containing protein): implicated via orthology, IEA based on COPB2 (Hsa)
